Compound: modafinil
Species: Homo sapiens
Database: DSigDB
Evidence: text mining of abstracts

Genes named with it (5):
- DDR2 (discoidin domain receptor tyrosine kinase 2): PMID 24928479, 20700786, 21102987, 21333736, 20346966, 23712796
- MTR (5-methyltetrahydrofolate-homocysteine methyltransferase): PMID 20442351, 22766394, 21561959, 19837509, 24963407, 23483377
- SLC6A3 (solute carrier family 6 member 3): PMID 21153806, 23933217, 24451483, 22945515, 20386883, 20386883
- NONO (non-POU domain containing octamer binding): PMID 21146558, 20451031, 22640618, 20166851, 25087555, 20696213
- GRM2 (glutamate metabotropic receptor 2): PMID 20631691, 22614872, 23017017, 23017017, 24109187
